Organism: Homo sapiens
Source: Enrichr library Rummagene transcription factors
Set type: gene sets mined from supplementary tables of open-access papers
Resource: https://rummagene.com/

Genes (42):
ACADS ANK3 ANXA11 AP1S2 APOE CD163 CD3D CD74 CGN CLMN CNGA3 FARP1 FBLN5 FCER1G FLNC FMO4 GFRA2 GLIPR2 GNA11 GNAI1 HLA-DMB HSD17B6 KIAA0513 KLKB1 MSN
MT1X MT2A NANS PIP5K1B PLIN1 PXMP2 RDH5 SERINC2 SERPINA3 SERPINA6 STAP2 STOM TCF21 TEF THBD UGP2 ZZEF1

Gene list: PMC4060771-170289.f1.pdf-452-SATB2 SATB2
Study: PMC4060771
